Organism: Homo sapiens
Source: Gene Ontology annotations
Aspect: cellular component
Evidence codes: IDA direct assay

Genes annotated directly (1):
- RELN: part of, IDA PMID:21844191

GO term: reelin complex
An extracellular complex that binds lipoprotein receptors VLDLR and APOER2, cadherin-related neuronal receptors (CNRs) or alpha3beta1 integrin and induces various downstream, reelin-dependent, phosphorylation cascades. It ultimately affects polarization, differentiation, neuronal migration and layer formation in the embryonic brain and neuron growth, maturation, and synaptic activity in the postnatal and adult brain.
Identifier: GO:0110157
Parent terms: is a extracellular protein-containing complex
